Pathway: Histidine Metabolism
Species: Rattus norvegicus
Database: SMPDB, Enrichment Map gene sets
Identifier: SMP0000044
Note: members projected from human orthologs

Genes (14):
Aldh2, Aldh3a1, Aoc1, Carnmt1, Cndp1, Cndp2, Ftcd, Hal, Hars1, Hdc, Hnmt, Maoa, Prmt3, Uroc1
